Organism: Caenorhabditis elegans
Source: Alliance of Genome Resources curated wild-type expression

Genes expressed here (1):
- dig-1 (Mesocentin): (Nematoda Life Stage, in situ reporter) PMID:16887823

Structure: SM2R.pap
post-embryonic cell of pedigree SM2R.pap
Identifier: WBbt:0007334
Parent terms: is a post-embryonic cell
